Organism: Xenopus tropicalis
Source: Gene Ontology annotations
Aspect: biological process
Evidence codes: IBA biological aspect of ancestor

Genes annotated directly (1):
- upk3a (uroplakin 3A): involved in, IBA

Further genes annotated to more specific terms (1):
slc14a1

GO term: urea transport
The directed movement of urea into, out of or within the cell. Urea is the water-soluble compound H2N-CO-NH2.
Identifier: GO:0015840
Parent terms: is a one-carbon compound transport; is a nitrogen compound transport
Child terms with annotated genes: urea transmembrane transport (1)
